# regulation of synapse organization (GO:0050807)

Organism: Drosophila melanogaster
Source: FlyEnrichr library GO Biological Process GeneRIF
Set type: genes linked to the term through PubMed papers that mention both

Genes (16):
- Akt (Akt kinase)
- Bsg (Basigin)
- CG5188 (uncharacterized protein)
- futsch (futsch)
- hpo (hippo)
- ICA69 (Islet cell autoantigen 69 kDa)
- Mical (Molecule interacting with CasL)
- Neto (Neuropilin and tolloid-like)
- Pen (Pendulin)
- Rab2 (Rab2)
- RanBPM (Ran-binding protein M)
- Srpk79D (Serine-arginine protein kinase at 79D)
- Strip (Striatin interacting protein)
- Ten-a (Tenascin accessory)
- Ten-m (Tenascin major)
- Vps35 (Vacuolar protein sorting 35)
